Organism: Homo sapiens
Source: Enrichr library Rummagene signatures
Set type: gene sets mined from supplementary tables of open-access papers
Resource: https://rummagene.com/

Labelled up (19):
EGF, CKM, CDH5, THBS3, CACNG1, PFKM, COL11A1, FOLR1, PSME1, AKR1B1, CD34, CAV1, DCN, MMP2, ACTN2, SEMA6C, SFRP4, ENO3, MMP14

Gene set: PMC3102668-pone.0019774.s021.xls-LT4 Vs LT3-up Regulation-Human Gene
Study: PMC3102668
